# PLSCR4

Organism: Homo sapiens
Source: miEAA, miRTarBase mature

microRNAs (14):
hsa-miR-593-3p, hsa-miR-16-5p, hsa-miR-15b-5p, hsa-miR-520f-5p, hsa-miR-495-5p, hsa-miR-382-5p, hsa-miR-1178-3p, hsa-miR-335-5p, hsa-miR-6895-3p, hsa-miR-3934-3p, hsa-miR-124-3p, hsa-miR-6818-3p, hsa-miR-425-5p, hsa-miR-103a-3p
